# molecular layer of CbVCx

Organism: Mus musculus
Source: Enrichr library Allen Brain Atlas
Set type: genes expressed above or below the brain average in a brain structure
Resource: http://www.brain-map.org/

Up-regulated or higher (301):
Myorg, Zfp687, Hbegf, Prpf38b, Sec31b, Wfdc5, Jup, Nat8b-ps, Arhgap31, Alpk2, Tfcp2l1, C3ORF58, Cxcl14, Chd7, Ltbp2, Wiz, Kit, Gdf10, Mpzl1, Aph1b, Dytn, Foxp4, Pi16, ZNF780B, Rora,
Icmt, Fgf7, Lrig1, Rtel1, Rps6ka1, Plxdc1, Lats2, Frem1, Pkp3, Itga3, OR1S1, Pdcl, Calhm2, Nkain4, Pcsk6, Gpr63, Arhgap5, Zic2, Als2, Pcdhga2, Mapkbp1, Pcp2, Syne2, Slc9a5, Syne1,
Nexn, Chn2, Tnc, Mybpc1, Hsd11b1, Grin2c, Aff1, Slc35e4, Appl2, Homer3, Ebf1, MRGPRX4, Gria4, Kcnn3, Kcnk1, Asph, Celsr1, Dipk1c, Cdh15, Npas3, Slc20a2, Atp2a3, Dnajc3, Sned1, Cxcr1,
Git2, Fam117a, Ly75, Galnt13, Lims2, Btg1, Max, Gng13, Spry3, Ptch1, Kcnc1, Pax6, Rgl3, Stk36, Pappa2, Dusp5, Dck, Arhgef37, B3galnt2, Pitpnm1, Hif3a, Cbln1, Odf2, Reln, Itpripl2,
Lgr4, Dusp10, Vim, Prex2, Wnt3, Mybpc3, Arap1, Hes3, KIAA2026, Ptprz1, Zic1, G6pdx, Ptprm, Pex13, Ceacam1, Tst, Il16, KIAA1377, Kcnt1, ZNF799, LOC100507656, Pdp2, Tut4, Mmp25, Dao,
Gna13, Mrpl9, Elovl2, Ro60, Fnip2, Pim1, Psd2, Exph5, Erc1, Cnksr3, Cep295nl, Tjp2, Crtam, Pals2, Abcd3, Rab43, Pogk, Phactr4, Grm4, Gm2a, Trpc3, Rcor2, Lrp8, Tmem179b, Tmem41a,
Slc4a4, Tmem47, Efhb, Sult6b1, Dnm3, Ptprr, Slc35c1, Cbll1, Cyth3, Specc1, B3gnt5, Cep120, Pde5a, Smarcd2, Hopx, Dap, Inpp5e, Pkd2l2, Ppargc1b, Hdac8, Gpr55, Slc25a18, Lhpp, A2m, Hipk2,
Tex261, Dkk4, Svil, Hunk, Fam78b, Fgd3, Itgb1bp1, Gprc5c, Kitl, Gipc2, Chml, Card6, Pepd, Mcc, Krt27, Cdc42ep4, Gli1, Snrk, Rnh1, Rnf19b, Polr3k, CLCA4, Foxk2, Phc2, Prss57,
Selenom, Ints11, Ablim1, Gpr37l1, Astn2, Ccdc28b, Catsper1, Htr1b, Cadm3, Mtus1, Prag1, Acsbg1, Grm1, Slc35d1, Dgkd, Bcar1, Dnali1, Tbx3, Zbtb46, Nobox, Slc9a3, Rprd1b, Fam107a, Khnyn, Lcat,
Pcgf2, Ubn2, Paqr6, Tril, Sfxn5, Ntn1, Cdkn1b, Lfng, Fem1c, Rfx4, Tspan15, Hepacam, Selenon, Dpf3, Cherp, Mpeg1, Pcdhgc3, Coro2b, Smad5, Pigg, Metrn, Ptpn13, Boc, Ptprc, Them4,
Snrnp200, Plekhg2, C1ORF21, Neurod1, Cbln3, Lgi4, Acot2, Tmem204, Gpr180, Lhx1, Hcn4, Col18a1, Nwd1, Grid2, Timp4, Strn3, Pcbp4, Opn3, Cep72, Pla2g2e, Lrch1, Zkscan14, CCL3L3, Eps8l3, Slc1a6,
Casq2, St3gal2, Slc41a3, Fam107b, Cep76, Or1l8, Stk17b, Ttll5, Lin28a, Rdh11, Mmp24, Aqp4, Ppp6r2, Slc22a4, Sytl3, En2, Impdh1, Zdhhc14, Prdm16, Srd5a3, Tacr2, Prkg1, Adgrg6, Creg1, Hk2,
Uap1l1

Down-regulated or lower (300):
Rpl35a Csmd3 Dhx30 C10ORF35 Stmn1 Eeig1 C15ORF57 Ezh1 Atxn7l3b Tuba1b Trappc6b Pdlim7 Eid3 Vgf N4bp2l2 Rps19 Eif3c Pfdn2 Cacna1h Vsnl1 Cnot10 Cyp51 Pcdh10 Rrp7a Cdh8
Ak5 Mycbp2 Sod1 Pgrmc1 Pla2g6 Eif3i Vps37c Ddi2 Rbck1 Rpl23 Fbxw2 Rps23 Cbr1 Ankrd11 Mns1 Tipin Rps25 Mybbp1a KIAA0895 Sumo1 Camkk1 Syngr3 Mmachc Drc3 Akt1
Rhob Brd8 Cog2 Pcsk1n Uchl1 Wdr1 Dus1l Nol12 Fdft1 Trpc4ap Rcc1 Rpl6 Scarb2 Tcea2 Rpl27a Myl6 Dbnl Phka2 Stxbp6 Nat8l Resp18 Rexo2 Terf1 Memo1 Abhd14b
Dnajc21 Ddx39b Add1 Ap2m1 Crtac1 Kdm4b Map2k4 Arl5a Epm2aip1 Ssbp4 Enah Chga Bag2 Ankrd10 Kcnt2 Prkar1b Cstf2 Ralyl Arpc1a C5ORF30 Wdr74 Pld3 Lmbr1 Thap4 Irx3
Necab2 Carhsp1 Rpl5 Bnip3 Ube2v1 Tsc22d1 Sgsm1 Tbc1d14 Riok2 Pllp Lancl2 Amotl1 Galns Wdr47 Nsun2 Robo1 Psma7 Rps7 Rps6ka4 Snapc1 Sugp2 Gnpat Hook2 Xpo7 Txndc5
Slc1a1 Ttc3 Nipal3 Sart3 Trex1 Nol6 Smurf1 Arr3 Hectd2 Ppfia3 Mtif2 Kif1a C21ORF59 Adck1 N4bp2l1 Imp3 Ndufb9 Fam171b Evl Rabepk Ppia Bscl2 Cmas Atl1 Nol3
Rbm6 Gmfb Ccdc136 Rsph4a Cox4i1 Ddx39a Rps28 Swi5 Herc2 Gclc Fto Hsd17b13 Akap11 Htr2a Scoc Marcksl1 Thoc3 Hsp90ab1 Cox7a2l G3bp2 Jund Evi2b Bcl2l2 Tsr2 Fabp5
Zfp410 Chrm3 Homer2 Tfpt Coro1c Rtn3 Rab27b Gtf3c5 Insyn2a Comt Rps8 Slc25a11 Arhgef1 Skp1 Amfr Aplp1 Kars1 Bend5 Exosc7 Csnk1e Tmem179 Ntpcr Pak3 Actl6b F8
Btrc Eml2 Nsfl1c Gabrb1 Nxf1 Erbb4 Anapc4 Aspdh Cdo1 Cd200 Ddhd1 Atp11b Gga2 Gng2 Fbxo45 Rpl8 Dusp26 Tubg2 Hk1 Rufy2 Tubb2a Pafah1b2 Hnrnpd Arf5 Eipr1
Nars2 Arhgdig Begain Mllt11 Dnajc8 Gabra3 Lrrc45 Mtmr6 Exosc2 Myh4 Slc25a12 Gabrb3 Pcyox1 Slc6a7 Nudc Vps28 Prickle2 Pam Ftsj3 Myh11 Aurka Mc4r Entpd1 Dynll1 Ids
Omg Ppp2r1a Gpc1 Ripply3 Frat1 Dync1li1 Naca Rimbp2 Arhgdia Dync1h1 Ssh3 Syn1 Atp8b2 Dpysl2 Sec61a2 Agpat4 S100pbp Tsen34 Slc22a17 Mapk9 Get3 Clta Tceal6 Rps21 Ankrd46
Shoc2 Hdac3 Rps15 Tro Rgs4 Asphd2 Nop56 Mest Ap2s1 Tfcp2 Gramd1a Erh Klhdc8a Pfn2 Dnajc13 Erlin1 Lta4h Lime1 Cox7a2 Tcaf1 Fam98c Ccdc81 Rps24 Gnb2 Nle1
